# detection of peptidoglycan

Organism: Rattus norvegicus
Source: Gene Ontology annotations
Aspect: biological process
Evidence codes: ISO sequence orthology

The series of events in which a peptidoglycan stimulus is received by a cell and converted into a molecular signal. Peptidoglycan is a bacterial cell wall macromolecule.

Genes annotated directly (1):
- Trem2 (triggering receptor expressed on myeloid cells 2): involved in, ISO

Further genes annotated to more specific terms (1):
Nod2

Identifier: GO:0032499
Parent terms: is a detection of molecule of bacterial origin; is a response to peptidoglycan
Child terms with annotated genes: detection of muramyl dipeptide (1)
